# HOXC13 (homeobox C13)

Organism: Homo sapiens
Source: ChIP-Atlas target genes
Method: ChIP-seq peaks within 5 kb of the transcription start site, averaged over public experiments; at most 1,000 genes are listed

Genes ranked by mean peak score (18):
MTRNR2L9, EMILIN2, MAMDC2, RGPD2, RGPD1, MTRNR2L2, MSH3, DHFR, MTRNR2L10, MTRNR2L8, MTRNR2L6, COL23A1, MTRNR2L1, ISG15, AGRN, AMY2A, FOXN1, CASP3
